# protein/peptide distribution: abnormal (part 2 of 8)

Organism: Saccharomyces cerevisiae S288C
Source: Saccharomyces Genome Database phenotype annotations

The location(s) where the specified protein is found within the cell.

Genes whose perturbation gives this phenotype, continued:
- CCC2: null, systematic mutation set, type II mutants exhibit exaggerated vacuolar and reduced plasma membrane labeling PMID:16330752
- CCL1: repressible, classical genetics, nitrogen starvation, decreased recruitment of Atg16p to the PAS PMID:26567215; repressible, classical genetics, nitrogen starvation, decreased recruitment of Atg17p, a PAS scaffold protein, to the PAS PMID:26567215; repressible, classical genetics, nitrogen starvation, decreased recruitment of Atg1p, Atg13p, Atg17p, Atg29p and Atg31p, subunits of the Atg1p complex, to PMID:26567215; 3 more
- CCZ1: null, classical genetics, accumulates in the endosome in addition to the plasma membrane PMID:16330752; null, systematic mutation set, reporter displays dot-like intracellular localization; vacuolar staining is absent; delivery to the  PMID:16330752; null, classical genetics, localization of Ypt7p to vacuolar membranes decreases, and redistributes to the nuclear ER PMID:23979137; 1 more
- CDC10: null, classical genetics, N-terminal fragment of Hof1p fails to localize to the actomyosin contractile ring at the bud neck be PMID:23468521
- CDC12: conditional, classical genetics, elevated temperature (37°C), localization of Iqg1p to the bud neck is reduced from 8% to being absent after a 2 hour shift PMID:11082046; conditional, classical genetics, elevated temperature (37°C), localization of Mlc1p to the bud neck is reduced from 33% to 2% after a 2 hour shift PMID:11082046; conditional, classical genetics, elevated temperature (37°C), localization of Mlc1p to the bud neck is reduced from 86% to 11.1% PMID:15210731; 2 more
- CDC13: unspecified, classical genetics, recruitment of Est1p to telomeres in S phase is decreased PMID:25387524; unspecified, classical genetics, recruitment of Est2p to telomeres in S phase is decreased PMID:25387524; unspecified, classical genetics, delayed departure of Est2p from telomeres PMID:25387524; 3 more
- CDC14 (phosphoprotein phosphatase CDC14): conditional, classical genetics, elevated temperature (37°C), Mob1p is not detectable at the bud neck and localizes more strongly to the SPB in the mother cell, b PMID:11564880; conditional, classical genetics, elevated temperature (37°C) | alpha-factor block release, localization to the anaphase spindle is absent PMID:17173039; conditional, classical genetics, elevated temperature (37°C), fails to accumulate at the neck of large budded cells PMID:19528296; 2 more
- CDC15: conditional, classical genetics, elevated temperature (37°C), Mob1p is not detectable at the bud neck or SPB, but remains cytoplasmic PMID:11564880; conditional, classical genetics, Dbf2-Mob1 does not localize to SPBs in anaphase cells PMID:11101520; conditional, classical genetics, elevated temperature (37°C), distribution of Kar9p on metaphase spindles is less asymmetric than in wild type PMID:22385961; 3 more
- CDC20 (ubiquitin-protein transferase activating protein CDC20): conditional, systematic mutation set, elevated temperature (37°C), class I mutant; partial phenotype with some displaying asymmetric localization of Ace2p in telophase PMID:32878900
- CDC21: conditional, systematic mutation set, elevated temperature (37°C), class I mutant; partial phenotype with some displaying asymmetric localization of Ace2p in telophase PMID:32878900
- CDC24: conditional, classical genetics, elevated temperature (37°C), Sec3p becomes randomly distributed rather than being polarized at the bud tip PMID:11595741; conditional, classical genetics, elevated temperature (37°C) | synchronized, Bem1p is distributed throughout the cytoplasm compared to incipient bud site localization in >80% of PMID:11927541; conditional, classical genetics, elevated temperature (37°C), Cdc12p displays a punctate pattern at the cell cortex, rather than localizing to a ring at the incip PMID:32079658; 2 more
- CDC27: conditional, systematic mutation set, elevated temperature (37°C), class I mutant; partial phenotype with some displaying asymmetric localization of Ace2p in telophase PMID:32878900
- CDC28: overexpression, classical genetics, elevated temperature (36°C), Swi5p is concentrated in the cytoplasm where it resides during G2 and M phases but not in the nucleu PMID:1849457; overexpression, classical genetics, elevated temperature (36°C), Swi5p is concentrated in the nucleus where it resides in G1 but not in the cytoplasm where it reside PMID:1849457; unspecified, classical genetics, significant increase in the nuclear levels of Cln3p PMID:24374311; 3 more
- CDC3: conditional, classical genetics, elevated temperature (37°C), Mob1p not detectable at the bud neck, but is present at one or both SPBs PMID:11564880; conditional, classical genetics, permissive temperature (25°C), bud neck septin ring localization of active T210 phosphorylated Snf1p is impaired at 25 deg C, and a PMID:29643469
- CDC31: conditional, systematic mutation set, elevated temperature (37°C), class I mutant; partial phenotype with some displaying asymmetric localization of Ace2p in telophase PMID:32878900
- CDC34: conditional, systematic mutation set, elevated temperature (37°C), class I mutant; partial phenotype with some displaying asymmetric localization of Ace2p in telophase PMID:32878900
- CDC39: conditional, systematic mutation set, elevated temperature (37°C), class I mutant; partial phenotype with some displaying asymmetric localization of Ace2p in telophase PMID:32878900
- CDC4: conditional, classical genetics, permissive temperature (25°C), Mif2p is mislocalized to non-centromeric chromatin in cells with mislocalized Cse4p, as assayed by c PMID:32032354; conditional, classical genetics, permissive temperature (25°C), increased levels of Cse4p at centromeres (CENs) relative to wt, using genome-wide ChIP-seq and ChIP- PMID:32032354; conditional, classical genetics, permissive temperature: (25°C), Cse4p is mislocalized to non-centromeric chromatin as assayed by chromosome spreads; 4-fold increase PMID:32032354
- CDC42: conditional, classical genetics, elevated temperature (37°C), Sec3p and Sec5p are no longer localized to emerging bud sites, bud tips, and bud necks but either be PMID:11595741; conditional, classical genetics, elevated temperature (37°C), reduction in the polarization of Sec4p in small budded cells; ~40% of cells display polarized Sec4p  PMID:11706050; conditional, classical genetics, elevated temperature (37°C) | synchronized, Bem1p is distributed throughout the cytoplasm compared to incipient bud site localization in >80% of PMID:11927541; 2 more
- CDC43: conditional, systematic mutation set, elevated temperature (37°C), class I mutant; partial phenotype with some displaying asymmetric localization of Ace2p in telophase PMID:32878900
- CDC48: conditional, classical genetics, loss of nucleoplasmic localization and increase in perinuclear envelope association; similar results PMID:11598205; conditional, classical genetics, cycloheximide chase, export of misfolded CPY from ER to cytoplasm is inhibited PMID:11740563; conditional, classical genetics, elevated temperature (37°C), localizes to the nuclear periphery/ER, failing to enter the nucleus PMID:11733065; 7 more
- CDC5: conditional, classical genetics, elevated temperature (37°C), Mob1p is not detectable at the bud neck and localizes more strongly to the SPB in the mother cell, b PMID:11564880; reduction of function, classical genetics PMID:12717442; reduction of function, classical genetics, large aggregates at 12 hr in meiosis PMID:12717442; 8 more
- CDC55: null, classical genetics, impaired localization to the bud cortex and bud neck PMID:21536748; null, homozygous diploid, sporulation medium, premature release of Cdc14p from the nucleolus during meiosis PMID:21690311; repressible, homozygous diploid, Cdc14p release from nucleolus occurs prematurely, prior to spindle assembly, compared with wild-type PMID:21690308; 3 more
- CDC6: conditional, systematic mutation set, elevated temperature (37°C), class I mutant; partial phenotype with some displaying asymmetric localization of Ace2p in telophase PMID:32878900
- CDC7: conditional, homozygous diploid, elevated temperature (31°C), Mam1p fails to co-localize with Mtw1p at kinetochores in metaphase I, indicative of a defect in the  PMID:19013276; conditional, systematic mutation set, elevated temperature (37°C), class I mutant; partial phenotype with some displaying asymmetric localization of Ace2p in telophase PMID:32878900; conditional, classical genetics, G2/M phase | restrictive temperature (37°C) | nocodazole (20, signficant reduction in the enrichment of CEN-associated Cse4p in G2/M phase cells, based on ChIP an PMID:34432494; 1 more
- CDH1: null, classical genetics, two or more Iqg1 patches remain visible in all cells >10 min after the end of ring contraction, comp PMID:19109423; null, classical genetics, Mlc2p patches persist in cells after the end of ring contraction and most cells contain multiple pat PMID:19109423; null, classical genetics, multiple Myo1p patches at the bud neck and elsewhere after completion of cytokinesis, compared to un PMID:19109423; 1 more
- CGR1: null, classical genetics, localized exclusively to the nucleolus PMID:19466602
- CHA4: null, classical genetics, increased aggregation of endogenous proteins PMID:40456447; null, classical genetics, increased protein aggregation PMID:40456447
- CHC1: repressible, classical genetics, complete delocalization of Sla2p away from actin cortical patches to the cytoplasm PMID:12181333; conditional, classical genetics, elevated temperature (37°C), polarized localization of Wsc1p to the cell surface of small buds vs mother cells is lost PMID:20150898; null, homozygous diploid, localization of Bud8p to growing bud tips, which will become the distal poles of the newborn daughte PMID:24039741; 1 more
- CHK1: null, classical genetics, increased formation of intranuclear quality control (INQ) foci containing Rpd3p in the absence of re PMID:38615096
- CHL1: null, classical genetics, increased number foci at nuclear periphery, with individual dots less intense than normal PMID:19001125
- CHL4: null, classical genetics, decreased kinetochore localization in cells with short spindles; 3-fold PMID:12589047; null, classical genetics, fails to localize to the kinetochore, and no signal is detected PMID:12589047; null, homozygous diploid, sporulation medium, decreased localization to centromeric and pericentric regions in meiotic cells PMID:16357219; 1 more
- CHO1: null, classical genetics, mutant fails to localize Arn1p to the plasma membrane in the presence of ferrichrome PMID:20923770; null, classical genetics, ethanolamine-containing, localization of Pkc1p to the bud tip observed in 50% of wt cells is reduced to about 25% of cells in PMID:28065784; null, classical genetics, Snc1p is shifted to internal compartments including the vacuole, with plasma membrane localization d PMID:36517018; 4 more
- CHO2: null, classical genetics, mutant fails to localize Arn1p to the plasma membrane in the presence of ferrichrome PMID:20923770; null, classical genetics, nitrogen starvation, decreased starvation-induced translocation of Atg8p into the vacuole, and an increased number of cel PMID:36300838
- CHP1: null, classical genetics, Increased percentage of cells with Hsp104p foci PMID:38360885
- CHS3: null, classical genetics, sporulation, Spr1-GFP found in ascal cytoplasm; not retained in spore wall PMID:19779569
- CHS5 (Chs5p): null, classical genetics, accumulates in the Golgi in addition to the plasma membrane PMID:16330752; null, systematic mutation set, type I mutants display a dot-like intracellular localization in addition to plasma membrane labeling PMID:16330752; null, classical genetics, Bch2p shows a diffuse staining, and loss of trans-Golgi network localization PMID:16498409; 9 more
- CIK1: repressible, classical genetics, increased recruitment of Bim1p to astral microtubules; does not affect the levels of Bim1p on the sp PMID:36884292
- CIN8: null, classical genetics, sporulation media PMID:31964755; null, classical genetics, sporulation media, Increased nuclear localization, decreased centromeric locaization in bi-nuclear spreads PMID:31964755
- CIT2: null, classical genetics, cytosolic activity and protein levels of fumarase are decreased, although total cellular fumarase ac PMID:19415796
- CLB2: overexpression, classical genetics, metaphase | nocodazole, premature release of Cdc14p from the nucleolus in metaphase cells PMID:15273393; overexpression, classical genetics, alpha-factor, retained in the endoplasmic reticulum; even after shifting to glucose repressing conditions PMID:19713768
- CLB4: null, classical genetics, glucose-rich, mostly dispersed throughout the cytosol with partial localization to the nucleus compared to wt cell PMID:31853970
- CLB5: overexpression, classical genetics PMID:23468650
- CLC1: null, homozygous diploid, greater than 90% lack detectable Bud8p, and remainder have a weak signal at the bud tip PMID:11452010
- CMD1: conditional, classical genetics PMID:8310294
- CMR1 (Cmr1p): null, classical genetics, localization of Apj1p and Pph21p to nuclear foci under normal conditions and in response to MMS trea PMID:22842922
- CNN1: null, classical genetics, localization to the kinetochore is abolished PMID:22561346
- COF1: conditional, classical genetics, elevated temperature (37°C) PMID:22553351
- COG1: null, homozygous diploid, systematic mutation set PMID:19064668
- COG5: null, classical genetics, severe mislocalization of Ktd1p; reduced vacuolar membrane staining, increased intracellular aggrega PMID:40557545; null, classical genetics, severe mislocalization of Snc1p, a surface cargo that recycles multiple times via the Golgi; reduced PMID:40557545
- COG6: null, classical genetics, severe mislocalization of Ktd1p; reduced vacuolar membrane staining, increased intracellular aggrega PMID:40557545; null, classical genetics, severe mislocalization of Snc1p, a surface cargo that recycles multiple times via the Golgi; reduced PMID:40557545
- COG7: null, classical genetics, severe mislocalization of Ktd1p; reduced vacuolar membrane staining, increased intracellular aggrega PMID:40557545; null, classical genetics, severe mislocalization of Snc1p, a surface cargo that recycles multiple times via the Golgi; reduced PMID:40557545
- COG8: null, classical genetics, severe mislocalization of Ktd1p; reduced vacuolar membrane staining, increased intracellular aggrega PMID:40557545; null, classical genetics, severe mislocalization of Snc1p, a surface cargo that recycles multiple times via the Golgi; reduced PMID:40557545
- COP1: repressible, classical genetics, peroxisomal proteins mislocalize to cytosol and tubular-vesicular structures instead of peroxisomal  PMID:19346454; conditional, classical genetics, elevated temperature (37°C), Hoc1p mislocalizes to the vacuole, rather than being retained in the Golgi PMID:32673164
- COS5 (Cos5p): overexpression, classical genetics, Mup1p is sorted to endosomes and the vacuole under conditions when it would normally remain at the c PMID:25942624
- COT1: null, systematic mutation set, type II mutants exhibit exaggerated vacuolar and reduced plasma membrane labeling PMID:16330752
- CRM1: conditional, classical genetics, elevated temperature (37°C), Scd5p localizes primarily to the nucleus PMID:16251346; unspecified, classical genetics, reduced localization of Spc72p at spindle pole body PMID:18573877; conditional, classical genetics, elevated temperature (37°C), decrease in nuclear pore complex associated Mad1p PMID:19139260; 2 more
- CSE2: null, systematic mutation set, type II mutants exhibit exaggerated vacuolar and reduced plasma membrane labeling PMID:16330752
- CSE4 (centromeric DNA-binding histone H3-like protein CSE4): conditional, classical genetics, elevated temperature (38°C), localization of Cbf2p to centromeres (CEN3) is reduced; 2-fold PMID:17569568; conditional, classical genetics, elevated temperature (38°C), localization of Scm3p to centromeres (CEN3) is reduced; 3.5 fold PMID:17569568; conditional, classical genetics, elevated temperature (37°C), defective recruitment of Mif2p, a centromeric CDEIII region binding protein, to centromeres (CENIV) PMID:18701705; 7 more
- CSF1 (Csf1p): null, classical genetics PMID:16361226
- CSG2: null, classical genetics, decreased localization to the medial Golgi and increased accumulation in the vacuole lumen PMID:22553352; null, classical genetics, nitrogen starvation, diffuse cytosolic distribution of GFP-Atg8 in amino acid starved cells, suggesting Csg2p is involved PMID:37349354
- CSH1: null, classical genetics, decreased localization to the medial Golgi and increased accumulation in the vacuole lumen PMID:22553352
- CSM1: null, classical genetics, nucleolar localization is lost; Lrs4p is found throughout the nucleus and partly in the cytoplasm PMID:12689592; null, homozygous diploid, kinetochore localization of Lrs4p at late pachytene is drastically reduced PMID:12689592; null, homozygous diploid, kinetochore localization of Mam1p at late pachytene is drastically reduced PMID:12689592
- CSM4: null, classical genetics, no obvious foci; diffused fluorescence in the entire nucleus PMID:19001125; null, homozygous diploid, meiosis, polarized localization is lost and Mps2 becomes evenly distributed around the nuclear periphery PMID:32967926; null, homozygous diploid, meiosis, polarized localization is lost and Mps3 becomes evenly distributed around the nuclear periphery PMID:32967926
- CST9: null, classical genetics PMID:15066280
- CTA1 (catalase A): overexpression, classical genetics, glucose-starvation, reduction in the mitochondrial recruitment of Mec1p puncta during the early stages of glucose starva PMID:34257045
- CTF18: null, classical genetics, no obvious foci; diffused fluorescence in the entire nucleus PMID:19001125
- CTF19: null, classical genetics, decreased kinetochore localization in cells with short spindles; 40% PMID:12589047; null, classical genetics, displays diffuse nuclear staining while kinetochore localization is absent PMID:12589047; null, homozygous diploid, meiotic metaphase I, reduction in the number of Brn1p foci detected on chromatin of cells arrested in meiotic metaphase I PMID:39705398; 2 more
- CTF3: null, homozygous diploid, meiotic metaphase I, reduction the number of Brn1p foci detected on chromatin of cells arrested in meiotic metaphase I by PMID:39705398
- CTF4: null, classical genetics, no obvious foci; diffused fluorescence in the entire nucleus PMID:19001125
- CTK1: null, classical genetics, blue light (450-490nm), moderate reduction in blue-light induced nuclear localization of Msn2 PMID:33198745; null, classical genetics, decrease in the nuclear:cytoplasmic ratio of Rpb1p, suggestive of a positive regulatory role in RNAP PMID:34180355
- CTT1: null, classical genetics, a larger proportion of Sod1p is nuclear than in wild type, likely in response to elevated ROS PMID:24647101
- CUE2: null, classical genetics, contains [PIN] prion variant; displays spider-like fluorescence regardless of the [PIN] variant PMID:20014044
- CUE4: null, classical genetics, mild but detectable mislocalization of Fks1p, normally detected at the plasma membrane of the bud, t PMID:42441850
- CUR1: null, classical genetics, elevated temperature (37°C), diminished nuclear Sis1p signal and a concomitant increase in the amount of diffuse cytosolic Sis1p  PMID:22718905; overexpression, classical genetics, elevated temperature (37°C), strongly enriched in the nucleus and barely detectable in the cytosol of heat stressed cells PMID:22718905
- CVM1 (Cvm1p): null, classical genetics, localization of Cvm2p to the vacuole is lost in the Cvm1p-Cvm2p interaction mutant, suggesting that  PMID:40601406; null, classical genetics, localization of Cvm2p to the vacuole membrane and enrichment at nucleus-vacuole junction are lost in PMID:40601406
- DAD2: conditional, classical genetics, elevated temperature (37°C) | nocodazole block release, reduction in the relocalization of Stu1p from the kinetochores to the spindle poles PMID:19952112; conditional, systematic mutation set, elevated temperature (37°C), class I mutant; partial phenotype with some displaying asymmetric localization of Ace2p in telophase PMID:32878900
- DAM1: conditional, systematic mutation set, elevated temperature (37°C), class I mutant; partial phenotype with some displaying asymmetric localization of Ace2p in telophase PMID:32878900
- DBF4: conditional, systematic mutation set, elevated temperature (37°C), class I mutant; partial phenotype with some displaying asymmetric localization of Ace2p in telophase PMID:32878900
- DBP7: null, systematic mutation set, vacuolar staining is absent but delivery to the plasma membrane is normal or enhanced PMID:16330752
- DDE1: null, systematic mutation set, type I mutants display a dot-like intracellular localization in addition to plasma membrane labeling PMID:16330752
- DDI1: null, classical genetics, stabilized Ho disappears from the nucleus and accumulates in the cytoplasm, while in wt cells nuclea PMID:15964793
- DDP1: null, classical genetics, high and low phosphate conditions, constitutively nuclear PMID:17412959
- DEF1: null, classical genetics PMID:16361226
- DFG16: null, classical genetics, loss of plasma membrane localization; localizes to intracellular punctate structures PMID:23019326; null, classical genetics, not detected in many cells; when visible it localizes to intracellular organelles rather than the pl PMID:23019326
- DIA2 (DNA-binding SCF ubiquitin ligase subunit DIA2): null, systematic mutation set, vacuolar staining is absent but delivery to the plasma membrane is normal or enhanced PMID:16330752; null, classical genetics, increase in Rad52 foci formation in both small- and large-budded cells PMID:16421250; null, classical genetics PMID:22844255; 1 more
- DID2: reduction of function, classical genetics PMID:17928861
- DID4: null, classical genetics PMID:16361226; reduction of function, classical genetics PMID:17928861; null, homozygous diploid, systematic mutation set, CPY is secreted rather than retained in the cell, and this phenotype is suppressed by supplementatio PMID:22384317
- DIE2: null, homozygous diploid, increased localization to the mother-daughter bud neck PMID:11452010
- DIF1: null, classical genetics, decreased percentage of cells with a predominantly nuclear localization pattern of Rnr2p and Rnr4p,  PMID:18838542; overexpression, classical genetics, increased percentage of cells in which Rnr2p is predominantly nuclear localized, relative to wild ty PMID:18838542
- DIG1: null, classical genetics, mutant exhibits decreased nuclear localization of Fus3p during the mating response PMID:17963515; null, classical genetics, Ste12p is located in subnuclear foci rather than throughout the nucleoplasm PMID:20852627
- DIG2 (Dig2p): null, classical genetics, mutant exhibits decreased nuclear localization of Fus3p during the mating response PMID:17963515
- DIT1: null, classical genetics, sporulation, Osw3-GFP found in ascal cytoplasm; not retained in spore wall PMID:19779569; null, classical genetics, sporulation, Spr1-GFP found in ascal cytoplasm; not retained in spore wall PMID:19779569
- DJP1: null, systematic mutation set, Reporter is partially cytosolic and partially peroxisomal PMID:19118449; null, classical genetics, a fraction of Oxa1p is ER-localized in the mutant but not in wt cells; similar results with Coq2p PMID:30213914; null, systematic mutation set, reduction in the targeting and integration of an Oxa1-Ura3 fusion protein into the mitochondria inne PMID:30213914
- DNM1: dominant negative, classical genetics, reduction in the localization of the mutant variant to mitochondria relative to wt PMID:39788359
- DOP1: conditional, classical genetics, elevated temperature (37°C), depleted from the plasma membrane and accumulates on internal membranes; similar results seen with S PMID:16301316; conditional, classical genetics, elevated temperature (37°C), loses ER-localization and becomes fragmented, some accumulating in larger clumps PMID:16301316
- DRE2 (electron carrier DRE2): repressible, classical genetics, nuclear retention of ribosomal protein Rpl25p PMID:18625724
- DRS2: null, classical genetics, mutant localizes Arn1p to the plasma membrane in the absence of ferrichrome PMID:20923770
- DSL1: conditional, classical genetics, elevated temperature (37°C) PMID:11493604; conditional, classical genetics, permissive temperature (25°C) PMID:11493604; conditional, classical genetics, permissive temperature (30°C) PMID:11493604; 1 more
- DSN1: reduction of function, homozygous diploid, metaphase I arrested cells, localization of Mam1p to kinetochores in meiosis I is severely reduced PMID:23861669; repressible, homozygous diploid, metaphase I arrested cells, localization of Mam1p to kinetochores in meiosis I is severely reduced PMID:23861669
- DUN1: null, classical genetics, Sod1p fails to localize to the nucleus under oxidative stress PMID:24647101
- DUO1: conditional, systematic mutation set, elevated temperature (37°C), class I mutant; partial phenotype with some displaying asymmetric localization of Ace2p in telophase PMID:32878900
- DYN1: null, systematic mutation set, type I and II mutants display a dot-like intracellular localization, exaggerated vacuolar labeling,  PMID:16330752
- EAF1: null, classical genetics, increased localization of Aco2p to elongated mitochondria; similar results obtained for Aim41p, Ald4 PMID:33253187; null, classical genetics, localization of Bcy1p changes from nuclear to cytoplasmic in the null mutant; similar results obtain PMID:33253187; null, classical genetics, localization of Faa3 changes from the cell periphery to cytoplasmic in the null mutant PMID:33253187; 2 more
- EAF7: null, classical genetics PMID:16361226
- EBP2: conditional, classical genetics, elevated temperature (37°C), increased number of telomeric foci which localize to the nuclear interior, rather than being correct PMID:21822217
- ECM10: null, systematic mutation set, mutant exhibits increased spontaneous formation of perinuclear foci containing Cmr1p PMID:25817432
- ECM33: null, classical genetics PMID:18628907; null, classical genetics, in peptide sensitive ecm33 mutant, peptide shows increased accumulation in cytosol PMID:23349973
- ECM38: null, systematic mutation set, type II mutants exhibit exaggerated vacuolar and reduced plasma membrane labeling PMID:16330752
- ECM9: null, classical genetics, Ykt6p is diffusely distributed throughout the cytoplasm in the null mutant and lacks localization to PMID:40049413; null, classical genetics, significant reduction in the levels of Golgi-resident glycosylation enzymes (such as, Mnn2p, Mnn4p,  PMID:40049413; null, classical genetics, nitrogen starvation, Ykt6p remains in the cytoplasm under starvation conditions in the null mutant rather than localizing PMID:40049413
- ECO1: conditional, classical genetics, permissive temperature (30°C), Rap1p is more diffuse, indicative of reduced telomere clustering at the nuclear periphery PMID:19948494; conditional, systematic mutation set, elevated temperature (37°C), class I mutant; partial phenotype with some displaying asymmetric localization of Ace2p in telophase PMID:32878900
- ECT1 (ethanolamine-phosphate cytidylyltransferase): null, classical genetics, mutant localizes Arn1p to the plasma membrane in the absence of ferrichrome PMID:20923770
- EDC3: null, classical genetics, Lsm1p fails to localize to P-bodies under osmotic stress/starvation conditions or in the presence of PMID:22842922
- EDE1: null, classical genetics, loss of reporter localization to endocytic sites; similar results seen for other actin cortical patc PMID:19776351; null, classical genetics, quantity of cytoplasmic Syp1 is increased with a corresponding decrease in the amount at endocytic p PMID:25366307; reduction of function, classical genetics, Syp1p is no longer concentrated in distinct endocytic patches, but is homogenously distributed over  PMID:25366307
- EGO2: null, classical genetics, atmospheric pressure (0.1MPa), Tor1p localizes to the vacuolar membrane, cytoplasm and occasionally foci at atmospheric pressure in PMID:32801125; null, classical genetics, high pressure (25MPa), Tor1p remains localized to the vacuolar membrane and cytoplasm but rarely to foci at high pressure i PMID:32801125
- ELG1: null, classical genetics, mutant exhibits a four-fold increase in the fraction of cells with Ddc2p foci, indicating spontaneou PMID:18482875
- ELM1: null, classical genetics, impaired recruitment of Aim44p to the bud neck, the site of cell division, from late G1 until midana PMID:28148650; null, classical genetics, bud neck septin ring localization of active T210 phosphorylated Snf1p is absent PMID:29643469
- ELO2: null, classical genetics, decreased localization to the medial Golgi and increased accumulation in the vacuole lumen PMID:22553352; null, classical genetics, α-factor (20μg/ml), 4-fold decrease in the translocation of Ste5p from the nucleus to the plasma membrane in the presenc PMID:28745545
- ELO3: null, classical genetics PMID:16361226; null, classical genetics, accumulates in the vacuole with partial loss of plasma membrane labeling PMID:16330752; null, systematic mutation set, type II mutants exhibit exaggerated vacuolar and reduced plasma membrane labeling PMID:16330752; 3 more

Child terms with annotated genes: protein/peptide distribution: abnormal (dimethyl diselenide) (1); protein/peptide distribution: abnormal (sirolimus) (14); protein/peptide distribution: abnormal (methyl methanesulfonate) (9); protein/peptide distribution: abnormal (1-NM-PP1) (2); protein/peptide distribution: abnormal (latrunculin A) (2); protein/peptide distribution: abnormal (disodium 4,7-diphenyl-1,10-phenanthroline 4',4''-disulfonate) (1); protein/peptide distribution: abnormal (sodium chloride) (6); protein/peptide distribution: abnormal (glucose) (2); protein/peptide distribution: abnormal (Calcofluor White) (2); protein/peptide distribution: abnormal (hydroxyurea) (2); protein/peptide distribution: abnormal (nocodazole) (2); protein/peptide distribution: abnormal (ethanol) (4); protein/peptide distribution: abnormal (L-cysteine) (1); protein/peptide distribution: abnormal (hydrogen peroxide) (1); protein/peptide distribution: abnormal (lysine) (1); protein/peptide distribution: abnormal (leptomycin B) (1); protein/peptide distribution: abnormal (benomyl) (1); protein/peptide distribution: abnormal (phleomycin D1) (2); protein/peptide distribution: abnormal (L-methionine) (1); protein/peptide distribution: abnormal (phleomycin) (1); protein/peptide distribution: abnormal (acetic acid) (1); protein/peptide distribution: abnormal (1-NA-PP1) (1); protein/peptide distribution: abnormal (galactose) (1); protein/peptide distribution: abnormal (CK-666) (1)
